# ZNF766 (zinc finger protein 766)

Organism: Homo sapiens
Source: ChEA3 tissue library, retina
Content: genes co-expressed with the factor in samples of this tissue

Co-expressed genes (300):
ZNF527, ZNF347, ZNF383, ZNF493, ZNF665, RPL23AP82, ZNF675, ZNF506, ZNF826P, ZNF630, ALG13, ZNF554, FAM221A, ZNF430, ZSCAN30, KLF8, ZNF793, GSDMB, EYA3, PXYLP1, ARL10, NFX1, ZNF571, ZNF585A, GSTM2,
ZDHHC15, ZNF562, TOGARAM2, MGAT4C, ANKLE1, EFHC1, RP3-449O17.1, NHSL2, TPM3P9, ZNF286B, ZNF19, USP33, UGT2B15, FAM153B, C10orf53, ZNF66, AC079753.4, MACC1, TMEM116, ZNF667, HERC2P5, OPHN1, RPL3L, GNRHR2, CRYBB2P1,
POU2AF1, CCT6B, HERC2P8, ITK, SLC35E3, PCDHA4, PRRG3, SLC38A6, SCIMP, ZBTB8B, CTD-2554C21.2, C4orf36, AL596220.1, ZNF585B, AL354828.1, ACSM2B, BTNL9, MOSPD2, VWA3B, ZNF519, TPTEP1, TPH2, MX2, ANKEF1, ANKRD20A3P,
FAR2P1, TMPRSS11BNL, REXO1L1P, EPB41L4A, SLC9A4, DUX4, KATNAL2, ATP5MGL, CD1A, SLC19A3, MUCL3, NLRP11, ZNF542P, PPIAL4G, GPR82, ATP10B, CRIPAK, ADAM29, PGBD2, RP5-1000K24.2, GLIPR1L2, SHISA9, NECTIN4-AS1, HELB, FIRRM,
RP11-159F24.2, CTC-281F24.3, RP11-153M7.3, OR11A1, NKAP, SHISAL2A, UGT1A1, CCL5, TMC2, STRC, FUT2, APOL4, ACKR2, SPINK1, ORC4, CCDC144NL, TAC4, CYB5R4, ANKRD20A19P, SHC4, ITIH6, PLA2G7, CCDC144BP, MTCO3P13, CCDC122,
ZNF814, KLHL33, KCNJ15, THUMPD1, ZNF70, POTEC, PPP5D1P, ALG11, RP11-307A17.2, FGF13, ALPK1, AL023806.1, AC009299.4, AC073065.3, LINC02898, ARHGAP28, SCML4, HYKK, NUDT9, ZNF480, IKZF3, SPC25, MROH7, WFDC11, KIR3DX1,
MS4A10, PLIN5, ZNF850, RP11-74M13.4, FCN1, APOB, HMGB1P17, AL356289.1, HLA-F, XAF1, ZNF829, ERVW-1, ZNF396, OLA1P3, CFAP69, DYNAP, DUSP18, CYSLTR1, LST1, MYLK3, GPX6, SIGLEC10, GALR1, FAM47E, TMEM182,
MTCO3P31, CYB5R5, REL, IL36B, DNAH3, FBXO24, MTND5P32, LINC02210, RNF125, PARP15, FAM124B, CORIN, MORC4, ADH4, SLC14A2, ACSM2A, SLC44A3-AS1, HHLA2, L2HGDH, TCEANC2, TMEM212, CFAP54, GK5, TRPV3, CTD-3088G3.8,
CTCFL, RP11-504P24.3, GOLGA2P11, ZNF670-ZNF695, ITGAD, TPM4P1, FBXO15, MARK2P4, CD180, ZNF28, ZBTB8A, AC073072.6, PDE11A, MTCO2P12, ZNF431, AGBL1, ANKS4B, TCAF2, ZKSCAN3, GSTO2, PEX26, TARM1, ACSM5P1, FPGT-TNNI3K, ASB4,
C5AR1, FAM169BP, CD226, RFX2, SULT1B1, TBC1D8B, FTO, SKINT1L, C2orf92, VNN3P, INO80C, LHFPL5, CHST12, PIK3C2G, LIMS3, SEPTIN7P2, WTIP, AP006285.1, AP006285.2, MYCBPAP, NXNL2, ABCC9, RHOH, MTCO3P17, GRAMD4P3,
GRIN2B, MTND6P14, AR, DNTTIP2, MUC3A, CCDC162P, ANKRD20A4P, OR7A5, CYP46A1, MTND5P8, GBP4, TDRD12, CPN2, AL138479.3, MTND5P11, CYLC2, ZNF101, MCM9, RP11-368M16.3, CFLAR, CDH26, FAM120C, CLN5, B4GALNT2, C16orf54,
FCRL5, PKHD1L1, SPATA17, ZNF557, RGS13, CHMP1B2P, S100A7A, CCDC30, SFT2D2, ARL17A, CACNA1A, ATP9B, OR4A14P, KLK2, IQCF1, KRT26, MTND4P23, MTRFR, ZNF426, KCTD19, LRRC74B, ODF2L, CFAP92, NAALADL2, FFAR4
